hereditary arterial and articular multiple calcification syndrome
Xenopus tropicalis, Alliance of Genome Resources disease annotations

A syndrome characterized by adult onset of calcification of arteries in the lower extremities and of the hand and foot capsule joints that has material basis in homozygous or compound heterozygous mutation in the NT5E gene on chromosome 6q14.3.

Identifier: DOID:0111582
Synonyms: ACDC; arterial calcification and distal joint calcification; arterial calcification due to CD73 deficiency; arterial calcification due to deficiency of CD73; calcification of joints and arteries; CALJA
Parent terms: is a autosomal recessive disease; is a vascular disease; is a calcinosis; is a syndrome; is a arthropathy
Evidence codes: IEA electronic annotation

Associated genes (10):
- sod2 (superoxide dismutase 2): marker via orthology, IEA based on Sod2 (Rno)
- nt5e (5'-nucleotidase, ecto (CD73)): implicated via orthology, IEA based on NT5E (Hsa)
- vkorc1 (vitamin K epoxide reductase complex, subunit 1): implicated via orthology, IEA based on Vkorc1 (Rno)
- tnfrsf11b (tumor necrosis factor receptor superfamily member 11b): marker via orthology, IEA based on TNFRSF11B (Hsa)
- sod1 (superoxide dismutase 1): marker via orthology, IEA based on Sod1 (Rno)
- phactr1 (phosphatase and actin regulator 1): implicated via orthology, IEA based on PHACTR1 (Hsa)
- gsn (gelsolin): marker via orthology, IEA based on GSN (Hsa)
- agt (angiotensinogen): implicated via orthology, IEA based on Agt (Rno)
- atp5f1d (ATP synthase F1 subunit delta): marker via orthology, IEA based on Atp5f1d (Rno)
- runx2 (RUNX family transcription factor 2): marker via orthology, IEA based on Runx2 (Rno)
